# extracellular matrix organization

Organism: Drosophila melanogaster
Source: Gene Ontology annotations
Aspect: biological process
Evidence codes: IBA biological aspect of ancestor; IEA electronic annotation; IMP mutant phenotype; ISS sequence or structural similarity

A process that is carried out at the cellular level which results in the assembly, arrangement of constituent parts, or disassembly of an extracellular matrix.

Genes annotated directly (16):
- wus (wurst): involved in, IMP PMID:17558392
- Gyc76C (Guanylyl cyclase at 76C): involved in, IMP PMID:26440503
- AdamTS-B (ADAM metallopeptidase with thrombospondin type 1 motif B): involved in, IEA; IBA
- Chc (Clathrin heavy chain): involved in, IMP PMID:17558392
- gammaCOP (Coat Protein (coatomer) gamma): involved in, IMP PMID:18398480
- CG5455 (uncharacterized protein): involved in, ISS
- Ppn (Papilin): involved in, IMP PMID:11076767; IEA
- shi (shibire): involved in, IMP PMID:17558392
- nord (nord): involved in, ISS
- nolo (no long nerve cord): involved in, IEA
- LanB1 (LanB1): involved in, IMP PMID:24935095
- loh (lonely heart): involved in, IEA
- AdamTS-A (ADAM metallopeptidase with thrombospondin type 1 motif A): involved in, IMP PMID:23536567; IEA; IBA
- Mmp1 (Matrix metalloproteinase 1): involved in, IMP PMID:20513443; IBA
- Pxn (Peroxidasin): involved in, IMP PMID:8062820
- mmy (mummy): involved in, IMP PMID:16368930

Genes annotated directly: involved in, IBA (12):
- magu (magu)
- Mp (Multiplexin)
- CG43333 (uncharacterized protein)
- CG5758 (uncharacterized protein)
- Col4a1 (Collagen type IV alpha 1)
- CG15080 (uncharacterized protein)
- Fas1 (Fasciclin 1)
- CG42342 (uncharacterized protein)
- Reck (Reversion-inducing-cysteine-rich protein with kazal motifs)
- Mmp2 (Matrix metalloproteinase 2)
- vkg (viking)
- stl (stall)

Further genes annotated to more specific terms (37):
- Cad99C (Cadherin 99C)
- CG13998 (uncharacterized protein)
- clos (closca)
- Crag (Calmodulin-binding protein related to a Rab3 GDP/GTP exchange protein)
- Ehbp1 (Eps15 homology domain containing protein-binding protein 1)
- fs(1)M3 (female sterile (1) M3)
- fs(1)N (female sterile (1) Nasrat)
- hep (hemipterous)
- ich (ichor)
- LanA (Laminin A)
- LanB2 (Laminin B2)
- Ndg (Nidogen)
- Pgant3 (Polypeptide N-Acetylgalactosaminyltransferase 3)
- Pi4KIIIalpha (Phosphatidylinositol 4-kinase III alpha)
- Pis (Phosphatidylinositol synthase)
- Plod (procollagen lysyl hydroxylase)
- polybromo (polybromo)
- prc (pericardin)
- psd (palisade)
- Pten (Phosphatase and tensin homolog)
- Qsox1 (Quiescin sulfhydryl oxidase 1)
- Qsox2 (Quiescin sulfhydryl oxidase 2)
- Qsox3 (Quiescin sulfhydryl oxidase 3)
- Qsox4 (Quiescin sulfhydryl oxidase 4)
- Rab10 (Rab10)
- Rab8 (Rab8)
- Sec23 (Secretory 23)
- Sec24CD (Secretory 24CD)
- sktl (skittles)
- SPARC (Secreted protein, acidic, cysteine-rich)
- strat (stratum)
- Timp (Tissue inhibitor of metalloproteases)
- Vm26Aa (Vitelline membrane 26Aa)
- Vm26Ab (Vitelline membrane 26Ab)
- Vm26Ac (Vitelline membrane 26Aac)
- Vm32E (Vitelline membrane 32E)
- Vml (Vitelline membrane-like)

Identifier: GO:0030198
Synonyms: extracellular matrix organisation
Parent terms: is a extracellular structure organization; is a external encapsulating structure organization
Child terms with annotated genes: extracellular matrix disassembly (3); collagen fibril organization (2); extracellular matrix constituent secretion (9); basement membrane organization (19); extracellular matrix assembly (23); gene expression involved in extracellular matrix organization (1)
